Gene set: Tectum
Species: Homo sapiens
Database: Enrichr library Jensen COMPARTMENTS
Set type: proteins located in a subcellular compartment
Resource: http://compartments.jensenlab.org/

Genes (51):
NEFM, NFASC, PAX3, KCNQ4, EEF2, ABCA4, COL11A2, OTOF, ACTG1, PJVK, TECTA, GPSM2, WFS1, CTSC, COCH, DSPP, CEACAM16, MT-TS1, OTOA, OTOG, PCDH15, CDH23, TMPRSS3, USH2A, USH1C,
TPH1, MYO7A, MYH9, GJB3, CRYM, POU4F3, LHFPL5, CNTN2, CEMIP, POU3F4, SLC26A4, COL9A3, ADGRV1, HTR2A, TECTB, NTF3, GJB6, TMPRSS4, MAOA, MT-RNR1, STRC, TMC1, DIAPH1, GJB2, MYO6,
PTPRQ
